# mitochondrial crista junction

Organism: Macaca mulatta
Source: Gene Ontology annotations
Aspect: cellular component
Evidence codes: IBA biological aspect of ancestor; IEA electronic annotation

A tubular structure of relatively uniform size that connects a mitochondrial crista to the mitochondrial inner boundary membrane.

Genes annotated directly (2):
- G7NMJ0: is active in, IBA
- MICU1 (mitochondrial calcium uptake 1): located in, IEA

Identifier: GO:0044284
Synonyms: crista junction; cristae junction
Parent terms: is a organelle membrane contact site; part of mitochondrial inner membrane
